GO term: sterol import
Species: Aspergillus nidulans FGSC A4
Database: Gene Ontology annotations
Description: The directed movement of a sterol into a cell or organelle. Sterols are steroids with one or more hydroxyl groups and a hydrocarbon side-chain in the molecule.
Identifier: GO:0035376
Synonyms: sterol influx; sterol uptake
Parent terms: is a sterol transport
Aspect: biological process
Evidence codes: IEA electronic annotation

Genes annotated directly (1):
- ste20: involved in, IEA
